# HP_CLITORAL_HYPERTROPHY

Organism: Homo sapiens
Source: MSigDB 2026.2.Hs, Human Phenotype Ontology

Clitoral hypertrophy. Hypertrophy of the clitoris. [https://orcid.org/0000-0002-0736-9199]

Members (69):
- PEX1 (peroxisomal biogenesis factor 1)
- PEX5 (peroxisomal biogenesis factor 5)
- SRY (sex determining region Y)
- POR (cytochrome p450 oxidoreductase)
- NR0B1 (nuclear receptor subfamily 0 group B member 1)
- FGFR2 (fibroblast growth factor receptor 2)
- UBE3B (ubiquitin protein ligase E3B)
- CCNQ (cyclin Q)
- CEP152 (centrosomal protein 152)
- FIG4 (FIG4 phosphoinositide 5-phosphatase)
- COX7B (cytochrome c oxidase subunit 7B)
- GAD1 (glutamate decarboxylase 1)
- CDC6 (cell division cycle 6)
- AR (androgen receptor)
- TOE1 (target of EGR1, exonuclease)
- PPP1R12A (protein phosphatase 1 regulatory subunit 12A)
- NR5A1 (nuclear receptor subfamily 5 group A member 1)
- DHCR7 (7-dehydrocholesterol reductase)
- BSCL2 (BSCL2 lipid droplet biogenesis associated, seipin)
- ARID1B (AT-rich interaction domain 1B)
- MED25 (mediator complex subunit 25)
- ATIC (5-aminoimidazole-4-carboxamide ribonucleotide formyltransferase/IMP cyclohydrolase)
- KAT6B (lysine acetyltransferase 6B)
- PEX13 (peroxisomal biogenesis factor 13)
- ZFPM2 (zinc finger protein, FOG family member 2)
- DONSON (DNA replication fork stabilization factor DONSON)
- PEX11B (peroxisomal biogenesis factor 11 beta)
- PEX19 (peroxisomal biogenesis factor 19)
- GATA4 (GATA binding protein 4)
- TRAIP (TRAF interacting protein)
- TOP2B (DNA topoisomerase II beta)
- PEX12 (peroxisomal biogenesis factor 12)
- GMNN (geminin DNA replication inhibitor)
- FDXR (ferredoxin reductase)
- DHX37 (DEAH-box helicase 37)
- WT1 (WT1 transcription factor)
- ESCO2 (establishment of sister chromatid cohesion N-acetyltransferase 2)
- VAMP7 (vesicle associated membrane protein 7)
- CDC45 (cell division cycle 45)
- FRAS1 (Fraser extracellular matrix complex subunit 1)
- PEX6 (peroxisomal biogenesis factor 6)
- PEX2 (peroxisomal biogenesis factor 2)
- WWOX (WW domain containing oxidoreductase)
- CACHD1 (cache domain containing 1)
- HSD3B2 (hydroxy-delta-5-steroid dehydrogenase, 3 beta- and steroid delta-isomerase 2)
- TALDO1 (transaldolase 1)
- INSR (insulin receptor)
- PEX14 (peroxisomal biogenesis factor 14)
- PEX3 (peroxisomal biogenesis factor 3)
- HSD17B3 (hydroxysteroid 17-beta dehydrogenase 3)
- CD96 (CD96 molecule)
- AGPAT2 (1-acylglycerol-3-phosphate O-acyltransferase 2)
- ATR (ATR checkpoint kinase)
- PEX26 (peroxisomal biogenesis factor 26)
- ORC4 (origin recognition complex subunit 4)
- CYP11A1 (cytochrome P450 family 11 subfamily A member 1)
- ORC6 (origin recognition complex subunit 6)
- UBR1 (ubiquitin protein ligase E3 component n-recognin 1)
- PEX16 (peroxisomal biogenesis factor 16)
- CYP11B1 (cytochrome P450 family 11 subfamily B member 1)
- NDUFB11 (NADH:ubiquinone oxidoreductase subunit B11)
- RSPO1 (R-spondin 1)
- MAP3K1 (mitogen-activated protein kinase kinase kinase 1)
- CDT1 (chromatin licensing and DNA replication factor 1)
- ORC1 (origin recognition complex subunit 1)
- SOX9 (SRY-box transcription factor 9)
- VAC14 (VAC14 component of PIKFYVE complex)
- PEX10 (peroxisomal biogenesis factor 10)
- HCCS (holocytochrome c synthase)

Exact source: HP:0008665
